Organism: Homo sapiens
Source: MSigDB 2026.2.Hs, GO biological process

Members (6):
- CEBPA (CCAAT enhancer binding protein alpha)
- FABP4 (fatty acid binding protein 4)
- FTO (FTO alpha-ketoglutarate dependent dioxygenase)
- OVOL2 (ovo like zinc finger 2)
- SLC2A4 (solute carrier family 2 member 4)
- VSTM2A (V-set and transmembrane domain containing 2A)

Set: GOBP_WHITE_FAT_CELL_PROLIFERATION
white fat cell proliferation
Exact source: GO:0070343
